Phenotype: detached Reissner membrane
Species: Mus musculus
Database: Mouse Genome Informatics, Mammalian Phenotype annotations of single-gene genotypes
Description: partial or complete loss of connection between the membrane and the stria vascularis, the periosteum covering the lamina spiralis ossea, or both
Identifier: MP:0006023
Synonyms: detached Reissner's membrane
Parent terms: is a abnormal Reissner membrane morphology

Genes whose perturbation gives this phenotype (2):
- S1pr2 (sphingosine-1-phosphate receptor 2): S1pr2<tm1Ajml>/S1pr2<tm1Ajml> PMID:16945494
- Pou3f4 (POU domain, class 3, transcription factor 4): Pou3f4<tm1Tno>/Pou3f4<tm1Tno> PMID:12062767; Pou3f4<tm1Tno>/Pou3f4<+> PMID:12062767
